lethal congenital contracture syndrome 2
Rattus norvegicus, Rat Genome Database disease ontology annotations

A lethal congenital contracture syndrome that can be that has material basis in homozygous mutation in the ERBB3 gene on chromosome 12q13.

Identifier: DOID:0060560
Synonyms: LCCS2; multiple contracture syndrome, Israeli-Bedouin type; multiple contracture syndrome, Israeli Bedouin type A
Parent terms: is a lethal congenital contracture syndrome
Evidence codes: ISO sequence orthology

Genes annotated directly (1):
- Erbb3 (erb-b2 receptor tyrosine kinase 3): ISO from CTD; ISO from OMIM; ISO from ClinVar PMID:25741868
